GO term: L-allo-threonine aldolase activity
Species: Rattus norvegicus
Database: Gene Ontology annotations
Description: Catalysis of the reaction: L-allo-threonine = glycine + acetaldehyde.
Identifier: GO:0008732
Synonyms: L-allo-threonine acetaldehyde-lyase activity
Parent terms: is a threonine aldolase activity
Aspect: molecular function
Evidence codes: IDA direct assay; ISO sequence orthology

Genes annotated directly (2):
- Shmt1 (serine hydroxymethyltransferase 1): enables, IDA PMID:3110140; ISO
- Shmt2 (serine hydroxymethyltransferase 2): enables, IDA PMID:3110140
